GO term: respiratory chain complex III
Species: Bos taurus
Database: Gene Ontology annotations
Description: A protein complex that transfers electrons from ubiquinol to cytochrome c and translocates two protons across a membrane. The complex contains a core structure of three catalytic subunits: cytochrome b, the Rieske iron sulfur protein (ISP), and cytochrome c1, which are arranged in an integral membrane-bound dimeric complex; additional subunits are present, and vary among different species.
Identifier: GO:0045275
Synonyms: complex III; cytochrome bc(1) complex; cytochrome bc1 complex; ubiquinol-cytochrome c oxidoreductase complex; ubiquinol-cytochrome-c reductase complex
Parent terms: is a cytochrome complex; is a respiratory chain complex; is a transmembrane transporter complex; is a oxidoreductase complex
Aspect: cellular component
Evidence codes: IBA biological aspect of ancestor; IDA direct assay; IEA electronic annotation

Genes annotated directly (8):
- UQCRC1 (ubiquinol-cytochrome c reductase core protein 1): part of, IEA
- UQCR11 (ubiquinol-cytochrome c reductase, complex III subunit XI): part of, IEA
- A0A3Q1M7H9: part of, IBA; IEA
- UQCRC2 (ubiquinol-cytochrome c reductase core protein 2): part of, IBA; IEA
- CYTB (cytochrome b): part of, IDA PMID:1327781; IDA PMID:189810; IEA; IBA
- UQCRH (ubiquinol-cytochrome c reductase hinge protein): part of, IBA
- A0A3Q1MCJ8: part of, IBA; IEA
- CYC1 (cytochrome c1): part of, IEA

Genes annotated directly: part of, IEA; IBA (4):
UQCRFS1 UQCRQ UQCRB UQCR10
